# endoplasmic reticulum N-glycan trimming

Organism: Macaca mulatta
Source: Gene Ontology annotations
Aspect: biological process
Evidence codes: IEA electronic annotation

The trimming, in the ER, of the protein newly attached N-glycan by glucosidases and mannosidases to produce high mannose-type N-glycans.

Genes annotated directly (1):
- MAN1B1 (mannosidase alpha class 1B member 1): involved in, IEA

Identifier: GO:0140277
Synonyms: ER N-glycan trimming
Parent terms: is a N-glycan processing
